# PMC9727756-media-2.pdf-18-SNAPC5 SNAPC5

Organism: Homo sapiens
Source: Enrichr library Rummagene transcription factors
Set type: gene sets mined from supplementary tables of open-access papers
Resource: https://rummagene.com/

Genes (46):
- ADAM33 (ADAM metallopeptidase domain 33)
- ARHGAP10 (Rho GTPase activating protein 10)
- ATXN7L3 (ataxin 7 like 3)
- AUNIP (aurora kinase A and ninein interacting protein)
- CABYR (calcium binding tyrosine phosphorylation regulated)
- CASP1 (caspase 1)
- CDCA4 (cell division cycle associated 4)
- CGREF1 (cell growth regulator with EF-hand domain 1)
- CHST3 (carbohydrate sulfotransferase 3)
- CMC1 (C-X9-C motif containing 1)
- CR1 (complement C3b/C4b receptor 1 (Knops blood group))
- CR1L (complement C3b/C4b receptor 1 like)
- CSNK1A1 (casein kinase 1 alpha 1)
- CXCL14 (C-X-C motif chemokine ligand 14)
- DHPS (deoxyhypusine synthase)
- DND1 (DND microRNA-mediated repression inhibitor 1)
- DPP6 (dipeptidyl peptidase like 6)
- EID2B (EP300 interacting inhibitor of differentiation 2B)
- FAM156A (family with sequence similarity 156 member A)
- FAM156B (family with sequence similarity 156 member B)
- GABRB3 (gamma-aminobutyric acid type A receptor subunit beta3)
- IKBKE (inhibitor of nuclear factor kappa B kinase subunit epsilon)
- IL33 (interleukin 33)
- KIN (Kin17 DNA and RNA binding protein)
- LETM1 (leucine zipper and EF-hand containing transmembrane protein 1)
- MAP2K1 (mitogen-activated protein kinase kinase 1)
- MMP19 (matrix metallopeptidase 19)
- NLRP6 (NLR family pyrin domain containing 6)
- NMNAT3 (nicotinamide nucleotide adenylyltransferase 3)
- NMU (neuromedin U)
- NT5C2 (5'-nucleotidase, cytosolic II)
- OR1N1 (olfactory receptor family 1 subfamily N member 1)
- PDCD11 (programmed cell death 11)
- POGLUT3 (protein O-glucosyltransferase 3)
- POU2AF1 (POU class 2 homeobox associating factor 1)
- PRX (periaxin)
- PZP (PZP alpha-2-macroglobulin like)
- RANBP1 (RAN binding protein 1)
- RCN3 (reticulocalbin 3)
- RNASE6 (ribonuclease A family member 6)
- STAP1 (signal transducing adaptor family member 1)
- TCAP (titin-cap)
- TMEM18 (transmembrane protein 18)
- TSEN34 (tRNA splicing endonuclease subunit 34)
- UNC5C (unc-5 netrin receptor C)
- WASHC3 (WASH complex subunit 3)

Study: PMC9727756
